Organism: Rattus norvegicus
Source: Gene Ontology annotations
Aspect: biological process
Evidence codes: IEA electronic annotation; ISO sequence orthology

Genes annotated directly (1):
- Rasal2 (RAS protein activator like 2): involved in, IEA; ISO

GO term: regulation of protein activation cascade
Any process that modulates the frequency, rate or extent of protein activation cascade.
Identifier: GO:2000257
Synonyms: regulation of protein activation pathway; regulation of protein activitory cascade
Parent terms: is a regulation of protein maturation
Regulates: regulates protein activation cascade
